GAD Gene-Disease Associations
Organism: Homo sapiens
Source: Harmonizome
Gene-disease associations curated from genetic association studies

ALAD (renal function; uricemia; disease cluster belonging to disease group unknown (Genetic Association Database))
F2, F5 (constriction, pathologic; ischemia; peripheral arterial disease; peripheral arterial diseases; thrombophilia; disease cluster belonging to disease group cardiovascular (Genetic Association Database))
F2, F5, MTHFR (gaucher disease; hypertension, pulmonary; necrosis; thrombophilia; disease cluster belonging to disease group developmental (Genetic Association Database))
SPINK1 (tropical pancreatitis and type ii diabetes mellitus; disease cluster belonging to disease group other (Genetic Association Database))
APOE (alzheimer disease; alzheimer's disease; atrophy; disease cluster belonging to disease group neurological (Genetic Association Database))
ITGA2 (variation in platelet integrin alpha 2 beta 1 density; disease cluster belonging to disease group other (Genetic Association Database))
IL1B (helicobacter pylori infection.)
TNF (occupational diseases; pneumoconiosis; disease cluster belonging to disease group unknown (Genetic Association Database))
NOS3 (diabetic nephropathy; polycystic kidney disease; disease cluster belonging to disease group renal (Genetic Association Database))
GSTM1, GSTM3, GSTT1 (neoplasm metastasis; osteosarcoma; disease cluster belonging to disease group unknown (Genetic Association Database))
PTGIR (hyperplasia; venous thrombosis; disease cluster belonging to disease group unknown (Genetic Association Database))
F2, F5, MTHFR (blood coagulation disorders; puerperal disorders; sinus thrombosis, intracranial; disease cluster belonging to disease group hematological (Genetic Association Database))
ITGB3 (acute coronary syndrome; aspirin resistance; disease cluster belonging to disease group cardiovascular (Genetic Association Database))
MTHFR (clear cell renal cell carcinoma; disease cluster belonging to disease group cancer (Genetic Association Database))
MTHFR (hyperhomocysteinemia; thrombosis; disease cluster belonging to disease group metabolic (Genetic Association Database))
BRCA1 (breast neoplasms; dna damage; ovarian neoplasms; disease cluster belonging to disease group cancer (Genetic Association Database))
CETP (arteriosclerosis; carotid artery diseases; disease cluster belonging to disease group cardiovascular (Genetic Association Database))
MMP9 (atherosclerotic lesions; thickening and loss of elasticity of arterial walls, involving plaque-like lipid deposition and thickening of intimal layers within arteries; progresses to narrowing of arterial lumens with fibrosis and calcification resulting in restriction of blood flow (Mammalian Phenotype Ontology, MP_0005338))
CYP3A5 (abt-773 plasma levels; disease cluster belonging to disease group pharmacogenomic (Genetic Association Database))
GP1BA, ITGB3, PON1 (acute coronary syndrome; myocardial infarction; recurrence; disease cluster belonging to disease group cardiovascular (Genetic Association Database))
ACE, IL10 (adult respiratory distress syndrome; respiratory distress syndrome, adult; disease cluster belonging to disease group unknown (Genetic Association Database))
GABRB2, GABRG2 (event-related prefrontal activity; disease cluster belonging to disease group neurological (Genetic Association Database))
CRP (diabetes complications; diabetes mellitus; inflammation; insulin resistance; disease cluster belonging to disease group metabolic (Genetic Association Database))
IL1RN (early postmenopausal bone loss at the spine.; disease cluster belonging to disease group other (Genetic Association Database))
HP (congenital haptoglobin deficiency; disease cluster belonging to disease group developmental (Genetic Association Database))
HLA-G (autoimmune diseases; cardiomyopathy, dilated; dcm - dilated cardiomyopathy; disease cluster belonging to disease group cardiovascular (Genetic Association Database))
ADRB2 (nocturnal asthma; disease cluster belonging to disease group immune (Genetic Association Database))
LRP6 (coronary artery disease; dyslipidemias;; disease cluster belonging to disease group cardiovascular (Genetic Association Database))
LTA (postoperative complications; sepsis; septic shock; shock, septic; systemic infection; disease cluster belonging to disease group unknown (Genetic Association Database))
RET (urogenital abnormalities; vesico-ureteral reflux; disease cluster belonging to disease group unknown (Genetic Association Database))
